Organism: Saccharomyces cerevisiae S288C
Source: Alliance of Genome Resources disease annotations
Evidence codes: IEA electronic annotation

Associated genes (2):
- TPM1 (tropomyosin TPM1): implicated via orthology, IEA based on TPM2 (Hsa)
- MYO1 (myosin 1): implicated via orthology, IEA based on Mhc (Dme)

Disease: distal arthrogryposis type 1
A distal arthrogryposis characterized by autosomal domiant inheritance of contractures of the distal regions of the hands and feet with no facial involvement or other anomalies.
Identifier: DOID:0111596
Synonyms: AMCD1; DA1; digitotalar dysmorphism; distal arthrogryposis multiplex congenita, type 1; distal arthrogryposis multiplex congenita, type I; hereditary ulnar drift
Parent terms: is a distal arthrogryposis; is a Congenital Foot Deformities; is a Congenital Hand Deformities
Child terms with annotated genes: distal arthrogryposis type 1A (1)
